Transcription factor: Kdm6b (KDM1 lysine (K)-specific demethylase 6B)
Species: Mus musculus
Database: TFLink, small- and large-scale evidence

Targets (3440):
1600014C23Rik, 2010315B03Rik, 2210016L21Rik, 2310022A10Rik, 2310033P09Rik, 3110070M22Rik, 3300002I08Rik, 4930558K02Rik, 4933430I17Rik, 5730522E02Rik, 9430015G10Rik, A2m, A430033K04Rik, A930033H14Rik, Aamp, Aar2, Aasdh, Aatk, Abca17, Abca3, Abca4, Abcb10, Abcb7, Abcb8, Abcc4,
Abce1, Abcf1, Abcf2, Abhd10, Abhd12, Abhd13, Abhd16a, Abhd17a, Abhd17b, Abhd18, Abhd2, Abl2, Ablim1, Abraxas2, Abtb1, Acaa1a, Acaca, Acad10, Acad12, Acad9, Acadm, Acap3, Acat2, Acbd4, Acbd5,
Accs, Acin1, Acod1, Acot1, Acot11, Acox2, Acox3, Acsl3, Actb, Actg1, Actn4, Actr1a, Actr3, Actr3b, Acvr1b, Adam10, Adam11, Adam17, Adam22, Adamts2, Adamts6, Adamtsl2, Adap2, Adck1, Adcy9,
Add1, Add3, Adgrb2, Adgrb3, Adgrg6, Adgrl3, Adgrv1, Adnp2, Adpgk, Adprm, Adrb1, Adrm1, Adsl, Aen, Afap1, Aff1, Aff4, Afg2a, Afg3l1, Aftph, Agk, Ago2, Agpat2, Agpat3, Agrn,
Agtrap, Ahcyl1, Ahdc1, Ahi1, Ahnak, Ahsa2, AI987944, Aif1, Aifm1, Aimp1, Airim, Ajuba, Ak1, Ak6, Akap11, Akap13, Akap6, Akap7, Akirin1, Akna, Akr1a1, Akt1s1, Akt2, Akt3, Aktip,
Alad, Alas1, Aldh3a2, Aldh4a1, Aldh7a1, Aldoc, Alg11, Alg12, Alg13, Alg3, Alg5, Alg6, Alg8, Alkbh4, Alkbh7, Als2, Alyref, Ambra1, Amdhd1, Amdhd2, Amn1, Amotl2, Amph, Amz1, Amz2,
Anapc10, Anapc11, Anapc2, Anapc4, Angptl4, Ank1, Ankef1, Ankmy2, Ankra2, Ankrd13a, Ankrd13d, Ankrd17, Ankrd54, Ankzf1, Anxa6, Ap1m1, Ap2a1, Ap2b1, Ap2m1, Ap3b1, Ap3s1, Ap3s2, Ap5m1, Ap5z1, Apaf1,
Apba2, Apbb3, Apc, Apeh, Aph1c, Apoh, Apoo, Appl1, Appl2, Aptx, Aqp11, Arb2a, Arc, Arf1, Arf2, Arf3, Arfgap1, Arfgef1, Arfgef2, Arhgap1, Arhgap10, Arhgap11a, Arhgap18, Arhgap21, Arhgap31,
Arhgap35, Arhgef28, Arhgef40, Arhgef6, Arhgef7, Arid1a, Arid2, Arid3b, Arid4a, Arih1, Ark2n, Arl1, Arl14ep, Arl15, Arl2, Arl4a, Arl6ip1, Arl6ip6, Armc6, Armc8, Armc9, Armh3, Arnt, Arpc1b, Arpc4,
Arpc5, Arrb1, Arrdc3, Arsa, Arsg, Arsk, Arvcf, Asah1, Asb15, Ascc2, Ash1l, Asns, Aspm, Aspscr1, Asxl2, Atad2b, Atad3a, Atf2, Atg101, Atg12, Atg16l2, Atg4b, Atg4d, Atg5, Atg7,
Atg9a, Atl1, Atl2, Atn1, Atox1, Atp1a3, Atp2a2, Atp2b1, Atp5f1d, Atp5if1, Atp5mc1, Atp5mg, Atp5mj, Atp5pd, Atp5pf, Atp6v0a1, Atp6v0b, Atp6v0c, Atp6v0d1, Atp6v1b2, Atp6v1e1, Atp6v1g2, Atp6v1h, Atp7b, Atp8a1,
Atp9b, Atpaf1, Atr, Atrn, Atrnl1, Atxn10, Atxn7, Atxn7l1, Auh, Avl9, Axdnd1, Axl, Azi2, B2m, B3galnt2, B3gnt2, B4galnt4, B4galt5, B9d2, Bacc1, Bag4, Baiap2, Bambi, Banp, Bap1,
Baz1b, Baz2b, Bbc3, Bbs10, Bbx, BC048562, BC106179, Bcar3, Bcat2, Bccip, Bckdha, Bckdhb, Bcl2, Bcl2l11, Bcl2l2, Bcl3, Bcl6, Bcl9, Bdp1, Becn1, Bet1, Bhlha15, Bicd1, Birc3, Birc5,
Birc6, Blcap, Blmh, Bloc1s4, Bloc1s5, Bloc1s6, Bltp1, Blvra, Blvrb, Bmi1, Bmp1, Bmpr1b, Bms1, Bnip2, Bnip3, Bnip3l, Bod1l, Borcs7, Bpgm, Bpifb5, Bpnt1, Braf, Brap, Brat1, Brca2,
Brd2, Brd7, Brf2, Brk1, Brme1, Brms1, Brox, Brpf3, Brwd1, Bsdc1, Btbd19, Btf3l4, Btg1, Btg2, Btg3, Btrc, Bub1b, Bud13, Bud31, Bzw1, Bzw2, C1d, C1galt1c1, C1qtnf1, C1qtnf5,
C2cd3, C3, Ca11, Caap1, Cabin1, Cabyr, Cacfd1, Cachd1, Cacnb2, Cacng2, Cacng3, Cacybp, Cad, Cadm2, Calcoco1, Calcrl, Cald1, Calm1, Calm2, Calm3, Calr, Camk1, Camk2a, Camk2d, Caml,
Capn15, Capn2, Caprin1, Caps2, Capzb, Casd1, Casp8ap2, Casp9, Casq2, Casz1, Catsper2, Catspere2, Cbarp, Cby1, Cc2d1a, Ccar1, Ccdc110, Ccdc117, Ccdc122, Ccdc124, Ccdc127, Ccdc137, Ccdc146, Ccdc163, Ccdc174,
Ccdc28a, Ccdc34, Ccdc38, Ccdc47, Ccdc57, Ccdc83, Ccdc85a, Ccdc85c, Ccdc86, Ccdc88a, Ccdc88b, Ccdc9, Ccdc93, Ccdc97, Ccl2, Ccl4, Ccl5, Ccna2, Ccnc, Ccnd3, Ccne2, Ccng2, Ccnk, Ccnl1, Ccno,
Ccnt1, Ccnt2, Ccnyl1, Ccp110, Ccpg1, Ccz1, Cd109, Cd164, Cd2ap, Cd44, Cd82, Cdadc1, Cdc20, Cdc27, Cdc37l1, Cdc40, Cdc42bpb, Cdc42se2, Cdc50a, Cdca3, Cdca4, Cdca5, Cdca7, Cdca7l, Cdca8,
Cdh2, Cdh4, Cdipt, Cdiptos, Cdk11b, Cdk12, Cdk16, Cdk2ap1, Cdk7, Cdkal1, Cdkn2d, Cdon, Cdt1, Cdyl, Cdyl2, Cebpd, Cebpz, Celf5, Celf6, Celsr3, Cenatac, Cenpc1, Cenpe, Cenpf, Cenpl,
Cenpn, Cenpo, Cenpp, Cenps, Cenpu, Cenpw, Cep104, Cep112, Cep120, Cep162, Cep170, Cep350, Cep44, Cep57l1, Cep68, Cep70, Cep72, Cep78, Cep95, Cercam, Cers6, Cfap100, Cfap20, Cfap251, Cfap36,
Cfap410, Cfap53, Cfap57, Cfap69, Cfap77, Cfap97, Cfap97d1, Cfap97d2, Cfdp1, Cftr, Cggbp1, Chadl, Chaf1a, Chd1l, Chd2, Chd3, Chd4, Chic2, Chid1, Chmp2a, Chmp2b, Chmp3, Chmp4b, Chmp7, Chn1,
Chn2, Chpf, Chpf2, Chrm3, Chst12, Chst3, Ciart, Cibar2, Cinp, Cirbp, Cish, Ckap2, Clcn6, Cldn12, Cldn34c1, Clec18a, Clec2d, Clic1, Clic4, Clic5, Clint1, Clip1, Clip3, Cln8, Clns1a,
Clp1, Clpx, Clta, Cltc, Cmc1, Cmc2, Cmss1, Cmtm6, Cmtm8, Cmtr1, Cmya5, Cnih4, Cnn2, Cnn3, Cnnm4, Cnot10, Cnot12, Cnot6, Cnot6l, Cnot7, Cnot9, Cnp, Cnppd1, Cnrip1, Cnst,
Cntln, Coa5, Coasy, Coch, Cog5, Col11a1, Col25a1, Col9a3, Commd1, Commd1b, Commd3, Commd4, Commd6, Commd9, Cop1, Copa, Copb1, Copg1, Cops5, Cops8, Copz1, Coq10b, Coq2, Coq8b, Coro1b,
Cotl1, Cox10, Cox11, Cox15, Cox16, Cox17, Cox18, Cox4i1, Cox7a2, Cox7a2l, Cox8a, Coxfa4, Coxfa4l3, Cpap, Cpd, Cpeb3, Cplane1, Cplane2, Cpne5, Cpsf2, Cpsf6, Cpsf7, Cpxm2, Crat, Creld2,
Crem, Crim1, Crk, Crlf3, Crls1, Crocc, Crot, Cry1, Cry2, Csdc2, Csde1, Cse1l, Csgalnact1, Csk, Csnk1g1, Csnk1g2, Csnk2b, Cspg4b, Cspg5, Cspp1, Csrnp3, Ctbp2, Ctdnep1, Ctdp1, Ctdsp1,
Ctdspl2, Ctnnb1, Ctnnd1, Ctsc, Ctso, Cttn, Ctu2, Cuedc1, Cul2, Cuta, Cutc, Cwc25, Cwc27, Cwf19l1, Cwf19l2, Cxcl16, Cxxc1, Cyb561, Cyb561d2, Cyb5d2, Cyb5r1, Cyb5r4, Cyba, Cybc1, Cycs,
Cyld, Cyp4f14, Cyp4f16, Cyp51, Cyria, Cyrib, Cyth1, Czib, D16Ertd472e, D17H6S53E, Dab2, Dab2ip, Daglb, Dap3, Dars2, Dazap1, Dazap2, Dbn1, Dbnl, Dbp, Dbr1, Dcaf1, Dcaf11, Dcaf15, Dcaf5,
Dcaf6, Dcp1b, Dcp2, Dctn6, Dcun1d4, Ddi2, Ddit4, Ddr1, Ddt, Ddx31, Ddx39b, Ddx3x, Ddx41, Ddx42, Ddx46, Ddx51, Ddx54, Ddx55, Ddx56, Dedd, Defb42, Dennd11, Dennd1a, Dennd1b, Dennd2a,
Dennd2b, Dennd4b, Dennd6a, Denr, Depdc5, Dffb, Dgat1, Dgkd, Dgke, Dguok, Dhcr7, Dhfr, Dhrs11, Dhrs4, Dhrs7, Dhx16, Dhx38, Dhx9, Diaph1, Dip2c, Dis3l2, Disp1, Disp2, Disp3, Dlg3,
Dlg4, Dlgap4, Dlgap5, Dll3, Dlst, Dmap1, Dmtf1, Dmwd, Dmxl1, Dnaaf1, Dnaaf10, Dnaaf11, Dnaaf5, Dnah14, Dnai1, Dnai2, Dnaja1, Dnaja4, Dnajb11, Dnajb12, Dnajb4, Dnajb5, Dnajb9, Dnajc1, Dnajc12,
Dnajc13, Dnajc5, Dnm2, Dnm3, Dnmt3b, Dnph1, Dnttip2, Dock8, Dohh, Dot1l, Dpcd, Dpf3, Dph2, Dph3, Dph6, Dph7, Dpm2, Dpp3, Dpp9, Dpy19l3, Dpy30, Dr1, Dram1, Drc1, Drd1,
Dscam, Dscc1, Dst, Dtd2, Dtl, Dtnb, Dtwd1, Dtwd2, Dus4l, Dusp1, Dusp13, Dusp18, Dusp2, Dusp28, Dusp3, Dusp5, Dusp6, Dusp7, Dux, Dync1h1, Dync2i1, Dynlt1, Dyrk2, Dzank1, E2f1,
Eapp, Ebag9, Ebf1, Ebna1bp2, Ece2, Eci1, Eci2, Edem1, Edf1, Eed, Eef1a1, Eef1akmt3, Eef1akmt4, Eef1d, Eef2, Eef2k, Eeig2, Efcab14, Efcab3, Efhd2, Efl1, Efna3, Efnb2, Efr3a, Egf,
Egfr, Egln2, Egr1, Egr2, Ehmt1, Ei24, Eif1, Eif2ak2, Eif2b1, Eif2b2, Eif2b3, Eif2b4, Eif2b5, Eif3b, Eif3j1, Eif3l, Eif4a1, Eif4a2, Eif4ebp2, Eif4g2, Eif5b, Elapor2, Elf1, Elk4, Ell2,
Elmo2, Elmod2, Eloa, Elovl1, Elovl6, Elovl7, Elp5, Emc8, Emd, Eme1, Eng, Eno2, Eno4, Enoph1, Enox1, Enpp4, Entpd1, Entrep1, Eomes, Epb41, Epb41l1, Epg5, Epha2, Epha3, Epha4,
Ephb2, Ephb6, Epn2, Epo, Eprs1, Eps15, Eps15l1, Erap1, Erc1, Ercc1, Ercc2, Erg28, Ergic1, Erlin2, Ern1, Ero1a, Errfi1, Esco2, Esd, Esrra, Ess2, Esyt2, Ets1, Evi5l, Ewsr1,
Exo1, Exoc2, Exoc4, Exoc5, Exoc6, Exoc6b, Exosc3, Exosc4, Exosc8, Ext1, Ext2, Extl1, Extl2, Ezh1, Ezr, Fads2, Faf2, Faim, Fam135a, Fam13a, Fam161b, Fam162a, Fam168a, Fam168b, Fam171b,
Fam185a, Fam193a, Fam204a, Fam20b, Fam20c, Fam216a, Fam219a, Fam220a, Fam222b, Fam227a, Fam227b, Fam228b, Fam241a, Fam53c, Fam76a, Fam76b, Fam90a1b, Fan1, Fance, Fanci, Farsa, Farsb, Fastkd5, Fau, Fbxl14,
Fbxl18, Fbxl19, Fbxl3, Fbxl5, Fbxo10, Fbxo30, Fbxo33, Fbxo42, Fbxo45, Fbxo46, Fbxo6, Fbxo8, Fbxw11, Fbxw17, Fbxw2, Fbxw4, Fcer1g, Fcgr1, Fcho2, Fchsd2, Fcor, Fdft1, Fdx2, Fdxr, Fech,
Fez1, Fgd3, Fgd4, Fgf21, Fgfr1, Fgfr1op2, Fgfr3, Fhip2a, Fhl2, Ficd, Fig4, Fignl1, Fip1l1, Fis1, Fitm2, Fkbp1b, Fkbp3, Fkbp4, Fkbpl, Flad1, Flcn, Flnb, Flrt3, Flt3l, Flywch1,
Fmc1, Fmnl2, Fnbp4, Fndc3a, Fnip2, Focad, Fos, Fosb, Fosl1, Fosl2, Foxa3, Foxo6, Foxp4, Frat1, Frat2, Frmd4b, Frs3, Fry, Fscn1, Fth1, Fubp1, Fubp3, Furin, Fus, Fut10,
Fut8, Fuz, Fxr2, Fyco1, Fyn, G3bp1, G3bp2, G6pc3, Gabpa, Gabpb2, Gabrd, Gak, Galnt10, Galnt11, Galnt2, Gan, Gapdh, Gar1, Gars1, Gas1, Gas2l1, Gas7, Gask1a, Gata4, Gatc,
Gba1, Gba2, Gbf1, Gbp4, Gbp6, Gcc1, Gcdh, Gcnt4, Gde1, Gdi2, Get1, Get3, Get4, Gfm1, Gfpt1, Gfra1, Ggnbp1, Ggt7, Ghitm, Ghrh, Gigyf2, Ginm1, Gins1, Gipc1, Git2,
Gjc1, Gjc2, Glb1l, Glcci1, Gldc, Gle1, Gli2, Glipr1l1, Glipr2, Glmn, Glra1, Gls, Glud1, Gm10382, Gm10715, Gm10717, Gm10719, Gm10720, Gm10722, Gm10778, Gm10941, Gm10961, Gm11168, Gm11992, Gm17535,
Gm20517, Gm20521, Gm20715, Gm21738, Gm26920, Gm26938, Gm27021, Gm27029, Gm28051, Gm29394, Gm29427, Gm2a, Gm3646, Gm43302, Gm49342, Gm49486, Gm5089, Gm5444, Gm5447, Gm5468, Gm5617, Gm6658, Gm7008, Gm973, Gm9776,
Gm9958, Gmcl1, Gmeb2, Gna13, Gnai2, Gnai3, Gnas, Gnb2, Gnl1, Gnl2, Gnpat, Gnptab, Golga1, Golga4, Golm2, Golph3l, Gon7, Gorasp2, Gpalpp1, Gpank1, Gpatch1, Gpatch2, Gpatch3, Gpatch8, Gpcpd1,
Gpd2, Gper1, Gphn, Gpn3, Gpr146, Gpr155, Gpr179, Gpr19, Gpx1, Gramd4, Grb14, Grik5, Grin2c, Grin3a, Gripap1, Grk4, Grm4, Grn, Grpel2, Gsdmd, Gse1, Gstm5, Gstm7, Gtf2a1, Gtf2b,
Gtf2e2, Gtf2f1, Gtf2h1, Gtf2h2, Gtf2h3, Gtf2h5, Gtf2i, Gtf3a, Gtf3c3, Gtf3c4, Gtf3c6, Gtpbp10, Gtpbp3, Gtpbp6, Gucd1, Gxylt1, Gyg1, Gzf1, H13, H2ac11, H2ac13, H2ac22, H2ac23, H2ac4, H2ac6,
H2ac7, H2ac8, H2ax, H2bc4, H2bc7, H3-3a, H3c2, H4c1, Hace1, Hadha, Hadhb, Haghl, Hap1, Haspin, Hat1, Haus2, Haus5, Haus7, Haus8, Hdac1, Hdac4, Hdac5, Hdac9, Hdc, Hddc2,
Hddc3, Hdgf, Hdhd2, Hdhd3, Hdlbp, Heatr1, Heca, Hectd1, Helb, Helz, Helz2, Hemk2, Herc1, Herc2, Herc6, Herpud2, Hes5, Hexim1, Hexim2, Hfe, Hgh1, Hibadh, Hid1, Hif1a, Hif1an,
Hif3a, Hikeshi, Hint1, Hint3, Hip1, Hipk1, Hipk2, Hipk3, Hist1h2ap, Hjurp, Hltf, Hmbox1, Hmgb1, Hmgn1, Hmgn2, Hmgn3, Hmgxb3, Hmox1, Hnrnpa2b1, Hnrnpdl, Hnrnpf, Hnrnph3, Homer1, Hopx, Hoxa1,
Hoxa4, Hp1bp3, Hpca, Hpdl, Hps4, Hps5, Hrob, Hs3st3a1, Hsd3b7, Hsdl1, Hsp90ab1, Hspa13, Hspa1a, Hspa1l, Hspa4, Hspa5, Hspa8, Hspa9, Hspd1, Hspe1, Huwe1, Hyal2, Hycc2, Hyi, Icam1,
Ice2, Id1, Idh1, Ier3, Iffo1, Ifi35, Ifi47, Ifih1, Ifit1bl2, Ifnar1, Ifrd1, Ift122, Ift172, Ift54, Ift70a1, Igf1, Igfbp5, Ighmbp2, Igsf9, Ikbip, Ikzf2, Il10ra, Il10rb, Il15ra, Il1r1,
Il1rap, Il4ra, Il6, Ilk, Ilrun, Immt, Imp4, Inava, Ing1, Ing2, Ing4, Ino80, Inpp1, Inpp4b, Inpp5b, Inpp5k, Insig1, Insig2, Ints1, Ints10, Ints13, Ints4, Ints9, Ipo11, Ipo8,
Iqck, Iqgap1, Irak2, Irak4, Irf2, Irf2bp2, Irf9, Irgm1, Irx6, Isca2, Ist1, Itch, Itfg1, Itfg2, Itga2b, Itga4, Itga9, Itgb1, Itgb3bp, Itgb4, Itpkc, Itprip, Itpripl1, Jak1, Jak2,
Jarid2, Jkamp, Jmjd7, Jpt1, Jpt2, Jrk, Jun, Kansl1l, Kansl2, Kansl3, Kat5, Kat6a, Kat8, Katna1, Kbtbd7, Kcng2, Kctd10, Kctd12, Kctd13, Kctd2, Kctd21, Kctd5, Kctd6, Kdg4, Kdm1b,
Kdm3b, Kdm4c, Kdm7a, Kdsr, Khdc4, Khdrbs1, Kif15, Kif1a, Kif21a, Kif24, Kif3a, Kif3c, Kifap3, Kifc1, Kifc5b, Klf11, Klf3, Klf4, Klf7, Klhdc10, Klhl12, Klhl2, Klhl3, Klhl35, Klrb1a,
Kmt2b, Kmt2d, Kmt5a, Kmt5b, Knop1, Kpna4, Kpna6, Kremen1, Kxd1, L3hypdh, Lacc1, Lalba, Lama5, Lamb2, Lamb3, Lamc1, Lamtor4, Lap3, Larp4, Larp7, Las1l, Lasp1, Lca5, Lclat1, Lcmt1,
Lcorl, Ldha, Ldlr, Ldlrad4, Lgals3, Lgalsl, Lgmn, Lgr4, Lgr5, Lhfpl6, Lhpp, Lig4, Limch1, Limk1, Lims1, Lingo2, Liph, Lix1l, Lmbr1, Lmbr1l, Lmnb2, Lmo4, Lonp1, Lonp2, Lpcat1,
Lrif1, Lrig1, Lrig2, Lrp12, Lrp3, Lrp8, Lrpprc, Lrr1, Lrrc14, Lrrc18, Lrrc20, Lrrc41, Lrrc51, Lrrc57, Lrrc8b, Lrrc8c, Lrrcc1, Lrrfip1, Lrrk1, Lrrtm3, Lrwd1, Lsg1, Lsm1, Lsm10, Lsm14a,
Lss, Ltbp1, Ltv1, Luc7l, Luc7l2, Lurap1l, Lysmd1, Lysmd3, Lztfl1, M6pr, Mad1l1, Madd, Maf1, Mafb, Mafg, Mafk, Mageb3, Magi1, Magoh, Malt1, Mamdc4, Mamstr, Man1a, Man1b1, Manbal,
Maneal, Map1lc3a, Map1lc3b, Map2, Map2k1, Map2k2, Map2k4, Map2k6, Map3k12, Map3k14, Map3k7, Map3k8, Map4, Map4k5, Map6, Map7d1, Map7d2, Map9, Mapk10, Mapk3, Mapk6, Mapk8ip3, Mapkap1, Mapkapk2, Mapre3,
Mapt, Marchf6, Marchf7, Marchf8, Marchf9, Mars2, Mast2, Mast3, Mastl, Mat2b, Mbd2, Mbd4, Mbip, Mblac1, Mbnl1, Mbnl2, Mbtd1, Mc5r, Mccc1, Mcl1, Mcm3ap, Mcm4, Mcm8, Mcts2, Mdc1,
Mdfic, Mdh1, Mdh2, Mdn1, Me1, Me2, Mecr, Med11, Med17, Med20, Med21, Med24, Med26, Med7, Med9, Mef2b, Megf8, Meig1, Meioc, Meis1, Men1, Mepce, Mertk, Mest, Mettl1,
Mettl13, Mettl17, Mettl2, Mettl28, Mettl9, Mex3d, Mfap1a, Mfap1b, Mfn2, Mfsd1, Mfsd11, Mga, Mgat1, Mgat4b, Mgme1, Mgrn1, Mgst1, Mgst3, Mia2, Mib2, Micos10, Micos13, Mid1ip1, Mideas, Midn,
Mien1, Mier2, Mif, Mink1, Mios, Mipep, Mis18bp1, Mitf, Mix23, Mixl1, Mknk2, Mlec, Mlh3, Mlkl, Mllt1, Mllt3, Mlst8, Mlxipl, Mmaa, Mmab, Mmachc, Mmut, Mnat1, Mnd1, Mnt,
Mob2, Mocs2, Morc2a, Morf4l2, Mospd3, Mpc2, Mphosph6, Mphosph9, Mpst, Mpv17l, Mpz, Mras, Mrc2, Mrpl13, Mrpl18, Mrpl2, Mrpl20, Mrpl21, Mrpl27, Mrpl32, Mrpl39, Mrpl44, Mrpl46, Mrpl49, Mrpl58,
Mrps10, Mrps11, Mrps14, Mrps17, Mrps27, Mrps33, Mrrf, Mrtfa, Ms4a7, Msantd3, Msh2, Msh3, Msh5, Msh6, Msi1, Msi2, Msl2, Msmo1, Mt-Cyb, Mt3, Mtarc2, Mtbp, Mtcl1, Mtco2, Mterf2,
Mtf1, Mtfr1l, Mtg1, Mthfr, Mtln, Mtmr14, Mtmr6, Mtnd1, Mtnd2, Mtpap, Mtres1, Mtus1, Mul1, Mus81, Mutyh, Mvk, Mxd4, Mxi1, Mxra8, Mybl2, Mycbp2, Myh14, Myl12a, Myl12b, Myl4,
Mylip, Myo15b, Myo3a, Myo9b, Myt1, N4bp2, N4bp2l2, Naa12, Naa40, Nab1, Nab2, Nabp1, Nadk, Naglu, Nampt, Nap1l1, Nars1, Nars2, Nat8f1, Nat9, Nav3, Naxd, Nbeal1, Ncapg2, Ncaph,
Ncf1, Ncf4, Nck1, Nck2, Ncln, Ncoa4, Ncoa5, Ncoa7, Ndfip1, Ndor1, Ndrg1, Ndrg2, Ndrg3, Ndufa5, Ndufaf3, Ndufaf7, Ndufb3, Ndufb5, Ndufb7, Ndufc2, Ndufs1, Ndufs5, Ndufs7, Ndufv1, Necab2,
Necap2, Nedd4, Nek1, Nek8, Nelfcd, Nemf, Nemp1, Nemp2, Neu1, Neurog1, Nf1, Nfe2l1, Nfia, Nfic, Nfil3, Nfkb2, Nfkbia, Nfkbil1, Nfkbiz, Nfu1, Nfxl1, Nfyc, Niban1, Niban2, Nicol1,
Nifk, Nin, Ninj1, Ninj2, Nipa1, Nipal3, Nipsnap3b, Nisch, Nkapd1, Nkiras2, Nlgn2, Nme6, Nmi, Nmral1, Nmt2, Noa1, Noc2l, Noc4l, Nol11, Nol12, Nol4, Nol4l, Nol8, Nol9, Nolc1,
Nom1, Nop10, Nop14, Nop2, Nop53, Nop56, Notch1, Nova1, Npm1, Npr1, Nprl2, Nprl3, Nptn, Nr1d2, Nr1h2, Nr2c2, Nr2f1, Nrbp1, Nrip3, Nrp2, Nrtn, Nrxn1, Nrxn2, Nsd3, Nsl1,
Nsmce1, Nsmce3, Nsrp1, Nsun2, Nsun4, Nsun5, Nsun7, Nt5c3, Ntaq1, Ntmt1, Ntsr2, Nubp1, Nubpl, Nudt19, Nudt2, Nudt21, Nudt6, Nudt9, Nuf2, Nufip1, Nufip2, Nup133, Nup153, Nup155, Nup50,
Nup54, Nup85, Nup88, Nvl, Nwd1, Nxf1, Oas1b, Oas1c, Oasl1, Oat, Obi1, Ociad1, Odad4, Oga, Ogfod1, Ogfod2, Ogfr, Ogfrl1, Ogg1, Opa3, Opn1sw, Or10ad1, Orc3, Ormdl2, Osbpl10,
Osbpl1a, Osbpl2, Osbpl5, Oscp1, Oser1, Otud4, Otud6b, Ovca2, Oxld1, Oxnad1, Oxr1, Oxsm, P2rx3, P2rx4, P3h1, P4ha1, Pa2g4, Pabpc4, Pacrg, Pacrgl, Pafah1b3, Pag1, Paics, Paip2, Pak1ip1,
Pak4, Palld, Palmd, Pam, Pam16, Pan3, Pank1, Pank2, Pank3, Papola, Pard3, Park7, Parp2, Parp4, Parp8, Parp9, Pars2, Pask, Pate10, Paxip1, Pbld1, Pbld2, Pcbp2, Pcbp4, Pcca,
Pcdh1, Pcgf5, Pcmt1, Pcmtd1, Pcnp, Pcsk1n, Pcyox1, Pcyt1b, Pdap1, Pdcd2, Pde4d, Pdgfa, Pdgfb, Pdgfc, Pdia3, Pdlim7, Pdp2, Pdpr, Pds5a, Pds5b, Pdss1, Pdxk, Peak1, Peli1, Pelp1,
Per1, Perp, Pes1, Pet100, Pex12, Pex13, Pex3, Pex7, Pfas, Pfdn1, Pfdn4, Pfkfb2, Pfkfb3, Pfkp, Pfn1, Pfn2, Pfn4, Pgap3, Pgk1, Pgm2l1, Phactr4, Phax, Pheta1, Phf11, Phf14,
Phf19, Phf20, Phf20l1, Phf23, Phf7, Phka2, Phkb, Phkg2, Phlda3, Phldb2, Phlpp1, Phlpp2, Phospho1, Phpt1, Phrf1, Phtf2, Pias1, Pias2, Pias4, Picalm, Pick1, Pierce2, Pigc, Pigl, Pigo,
Pigp, Pigq, Pih1d2, Pik3c2b, Pik3c3, Pik3r3, Pik3r4, Pikfyve, Pilrb1, Pin4, Pip4k2a, Pip4k2b, Pip4k2c, Pip4p1, Pip4p2, Pisd, Pkia, Pkig, Pkn2, Pknox1, Pla2g6, Plaa, Plat, Plaur, Plcd3,
Plcg1, Plcl2, Pld3, Plec, Plek, Plekha2, Plekha4, Plekhb1, Plekhf2, Plekhg5, Plekhh1, Plekhj1, Plekhm3, Plekho2, Plk2, Plod3, Plpp1, Plpp5, Pls1, Plscr1, Pltp, Plxna3, Pmaip1, Pml, Pmp22,
Pnkd, Pnma1, Pnma8a, Pnma8b, Pnn, Pno1, Pnp, Pnpla2, Pnpla8, Poc1a, Poc5, Pofut2, Polb, Pold3, Poldip2, Poldip3, Pole, Pole2, Pole3, Polg, Polg2, Poli, Poll, Polr1a, Polr1b,
Polr1e, Polr1f, Polr1g, Polr2a, Polr2b, Polr2e, Polr2j, Polr2k, Polr2l, Polr3a, Polr3d, Polr3f, Pom121, Pomgnt1, Pomp, Pop4, Pop7, Por, Pot1b, Pou2af3, Pou2f1, Pou3f3, Ppa1, Ppargc1b, Ppat,
Ppdpf, Ppfia3, Ppig, Ppil1, Ppil4, Ppm1g, Ppm1h, Ppm1l, Ppme1, Ppp1cb, Ppp1cc, Ppp1r11, Ppp1r12a, Ppp1r13l, Ppp1r14b, Ppp1r15a, Ppp1r36, Ppp1r37, Ppp1r3d, Ppp1r7, Ppp1r9a, Ppp2r2a, Ppp3ca, Ppp4r3b, Ppp6r1,
Ppt2, Pqbp1, Pramel12, Prdm1, Prdm11, Prdm15, Prdx1, Prdx2, Prdx3, Prdx4, Prdx5, Prelid1, Prep, Prkaca, Prkacb, Prkar1b, Prkar2a, Prkce, Prkci, Prkd2, Prkdc, Prkn, Prkrip1, Prm1, Prm2,
Prmt2, Prmt3, Procr, Pros1, Proser2, Prpf38b, Prpf40a, Prpf8, Prpsap2, Prr3, Prrc2b, Prrc2c, Prxl2a, Psapl1, Psen1, Psip1, Psma2, Psma3, Psma4, Psma7, Psmb2, Psmb3, Psmb4, Psmb5, Psmb6,
Psmb8, Psmb9, Psmc3ip, Psmd6, Psmd9, Psme1, Psme3, Psme3ip1, Psme4, Psmf1, Psmg1, Psmg3, Psph, Ptbp3, Ptcd2, Ptcd3, Ptgds, Ptges3, Ptges3l, Ptgr2, Ptgr3, Ptgs2, Pthlh, Ptk2, Ptov1,
Ptpa, Ptpn1, Ptpn12, Ptpn13, Ptpn2, Ptpn9, Ptprj, Ptprs, Ptrh2, Pts, Pum2, Pum3, Pura, Purb, Purg, Pus10, Pus7, Pus7l, Pwwp2a, Pwwp2b, Pwwp3a, Pwwp3b, Pxdn, Pxmp2, Pxmp4,
Pxylp1, Pygb, Pygo2, Pyroxd1, Qrich1, Qser1, Qtgal, R3hdm1, R3hdm2, Rab11a, Rab11fip1, Rab12, Rab13, Rab18, Rab21, Rab24, Rab28, Rab29, Rab32, Rab33b, Rab35, Rab36, Rab3d, Rab3ip, Rab4a,
Rab4b, Rab5b, Rab5c, Rab5if, Rabep1, Rabep2, Rabgap1l, Rabgef1, Rac1, Rac2, Rad23a, Rad51b, Rad54l, Rad9b, Raf1, Ralgapa1, Ralgds, Raly, Ranbp1, Ranbp2, Rangrf, Rap1b, Rap1gap, Rapgef2, Rapgef3,
Rapgef6, Raph1, Rarb, Rars2, Rasal2, Rasgrp2, Rasgrp3, Rasl11b, Raver1, Rbak, Rbck1, Rbis, Rbl1, Rbm15b, Rbm18, Rbm26, Rbm33, Rbm38, Rbm39, Rbm42, Rbm43, Rbm6, Rbm7, Rbm8a, Rbmx2,
Rbsn, Rc3h1, Rcan1, Rcc1, Rccd1, Rce1, Rcl1, Rd3, Recql4, Recql5, Relb, Relt, Rere, Retreg2, Retreg3, Rexo1, Rexo4, Rfk, Rfwd3, Rfx2, Rfx3, Rfx5, Rfxap, Rgl1, Rgl2,
Rgp1, Rgs17, Rgs2, Rhbdd3, Rhbdf2, Rhbdl3, Rhobtb1, Rhobtb3, Rhoj, Rhpn1, Ric1, Rimklb, Ring1, Riok3, Ripk1, Ripk2, Ripor1, Rita1, Rlf, Rmdn1, Rmdn3, Rmnd5b, Rnaseh2a, Rnasek, Rnd1,
Rnd3, Rnf111, Rnf122, Rnf13, Rnf135, Rnf14, Rnf141, Rnf145, Rnf146, Rnf149, Rnf150, Rnf166, Rnf19b, Rnf2, Rnf213, Rnf215, Rnf216, Rnf25, Rnf34, Rnf44, Rnf6, Rnf7, Rnft2, Rngtt, Rnmt,
Rnpep, Rnps1, Ro60, Robo1, Rogdi, Ropn1l, Rpa1, Rpain, Rpap1, Rpap2, Rpl11, Rpl13a, Rpl14, Rpl18, Rpl19, Rpl22, Rpl23, Rpl26, Rpl27a, Rpl32, Rpl35, Rplp0, Rpn2, Rpp14, Rpp38,
Rprd1b, Rps10, Rps13, Rps16, Rps19, Rps20, Rps23, Rps26, Rps27, Rps9, Rras, Rras2, Rrm1, Rrp1, Rrp1b, Rrp36, Rrp7a, Rrp8, Rsad1, Rsad2, Rsbn1, Rsph1, Rsph14, Rspry1, Rsrp1,
Rsu1, Rtca, Rtel1, Rtf1, Rtf2, Rtkn2, Rtn4, Rubcn, Rusc2, Rwdd2b, Rwdd4a, Rxylt1, Ryk, S100a10, S100a3, S100a4, S100pbp, Saal1, Safb, Safb2, Samd1, Samd15, Samd4, Samm50, Sap30,
Sap30bp, Sapcd2, Sardh, Sarnp, Sash1, Sat1, Sav1, Saxo2, Saysd1, Sc5d, Scaf8, Scamp2, Scfd1, Schip1, Scmh1, Scnm1, Sco1, Scoc, Scpep1, Scrn1, Scrn2, Sdccag8, Sde2, Sdf2l1, Sdha,
Sdhaf3, Sdk1, Sec13, Sec14l1, Sec16a, Sec22c, Sec31a, Sec61a2, Sec61g, Sel1l, Selenok, Selenoo, Selenop, Selenos, Selenow, Sema6a, Senp3, Senp5, Septin11, Septin2, Septin9, Serac1, Serinc3, Serpinb5, Serpine1,
Serpine2, Sertad4, Sesn1, Setbp1, Setd1a, Setd2, Setd5, Sf1, Sf3a2, Sf3a3, Sfi1, Sfswap, Sfxn5, Sgk1, Sgk3, Sgms1, Sgo2, Sgpl1, Sgsh, Sgta, Sh2d6, Sh3bgrl, Sh3bp4, Sh3bp5l, Sh3rf1,
Sh3rf3, Sharpin, Shb, Shc1, Shfl, Shisa5, Shisa7, Shld1, Shld2, Shmt1, Shoc2, Shroom2, Sinhcaf, Sipa1l1, Sipa1l3, Skic3, Skic8, Skil, Slbp, Slc10a6, Slc12a8, Slc12a9, Slc1a2, Slc1a3, Slc23a2,
Slc25a1, Slc25a15, Slc25a17, Slc25a19, Slc25a26, Slc25a3, Slc25a36, Slc25a39, Slc25a4, Slc25a45, Slc25a51, Slc26a11, Slc26a2, Slc2a1, Slc2a6, Slc30a1, Slc30a5, Slc30a7, Slc35a1, Slc35a4, Slc35b3, Slc35b4, Slc35f4, Slc35f5, Slc38a10,
Slc38a12, Slc38a6, Slc38a7, Slc39a3, Slc3a2, Slc4a1ap, Slc4a3, Slc4a7, Slc52a3, Slc66a3, Slc6a19, Slc6a20a, Slc6a20b, Slc7a11, Slc7a2, Slc9a1, Slc9a8, Slc9a9, Slco3a1, Slfn3, Slitrk2, Slpi, Sltm, Slx4, Smad4,
Smad7, Smap2, Smarcb1, Smarcd1, Smc3, Smcr8, Smg1, Smg6, Smg7, Smim10l1, Smim11, Smim14, Smim5, Smpd1, Smpd3, Smpd4, Smu1, Smurf1, Smurf2, Smyd4, Snai2, Snapc3, Snapc5, Snapin, Snca,
Snrnp25, Snrnp48, Snrpc, Snrpd3, Snrpe, Sntb2, Snx11, Snx15, Snx17, Snx18, Snx2, Snx29, Snx32, Snx33, Snx5, Snx7, Socs2, Socs3, Socs6, Socs7, Sod2, Sox5, Sox6, Sp1, Spag7,
Spag9, Spata17, Spata2, Spata24, Spata31e2, Spata45, Spata6l, Spata7, Spats1, Spats2, Spdye4b, Specc1, Speg, Sphk1, Sphk2, Spi1, Spice1, Spin1, Spin4, Spink10, Spop, Spout1, Sppl3, Spred2, Spring1,
Spsb4, Sptan1, Sptbn1, Sptbn4, Sptlc1, Spty2d1, Sra1, Srcap, Srd5a1, Srd5a3, Srebf1, Srek1ip1, Srfbp1, Sri, Srm, Srp19, Srpk1, Srpra, Srr, Srrm3, Srsf10, Srsf2, Srsf5, Srsf7, Srsf9,
Srxn1, Ss18, Ss18l1, Ssb, Ssbp2, Ssc4d, Ssna1, Sspn, Ssrp1, Ssu72, St3gal4, St6gal1, St6galnac3, St7, St8sia2, Stag2, Stambpl1, Stap2, Stard10, Stard3, Stard3nl, Stat3, Stat5b, Stau1, Stau2,
Stim2, Stk11ip, Stk16, Stk36, Stk38, Stk4, Stk40, Stmn1, Stom, Stoml1, Stoml2, Stpg1, Stpg2, Strbp, Strn3, Stt3b, Stub1, Stx11, Stx12, Stx3, Stx6, Stxbp4, Stxbp5, Stxbp6, Styk1,
Styx, Styxl1, Sub1, Sucla2, Suclg1, Sufu, Sugp2, Sumf1, Sumf2, Sumo2, Sun1, Sun2, Supt3, Supt4a, Supt7l, Susd6, Suv39h2, Svbp, Svil, Svop, Swsap1, Sympk, Syn1, Syncrip, Syne2,
Syne3, Syngr4, Synj1, Synj2, Synrg, Sypl1, Sys1, Syt11, Syt5, Syt7, Szrd1, Tab2, Taco1, Tada1, Tada3, Taf11, Taf12, Taf13, Taf15, Taf4, Taf4b, Taf6l, Taf7, Taf9, Taldo1,
Tanc1, Tanc2, Tank, Taok3, Tap1, Tap2, Tapbp, Tapbpl, Tapt1, Tarbp1, Tarbp2, Tardbp, Tars2, Tas1r1, Tasor2, Tatdn2, Tatdn3, Tbc1d10a, Tbc1d13, Tbc1d17, Tbc1d20, Tbc1d22a, Tbc1d2b, Tbccd1, Tbcd,
Tbck, Tbl1xr1, Tbl3, Tbrg4, Tbx19, Tcf4, Tcof1, Tcp1, Tcp11l2, Tctn1, Tctn3, Tdrd7, Tead3, Tecpr1, Tef, Tenm4, Tent4a, Tent5a, Tent5b, Tex52, Tex9, Tfam, Tfap4, Tfb2m, Tfdp2,
Tgfbrap1, Tgm2, Tha1, Thada, Thap1, Thap11, Thap12, Thap2, Thap4, Thap7, Thbs3, Thbs4, Them6, Thg1l, Thoc1, Thoc6, Thop1, Thra, Thrap3, Ticam1, Ticrr, Tifa, Tigd3, Tigd5, Timeless,
Timm17b, Timm22, Timm44, Timm8a1, Timm8b, Tinf2, Tiparp, Tirap, Tkt, Tlcd1, Tlcd3a, Tle3, Tle4, Tle6, Tm4sf1, Tm9sf2, Tm9sf4, Tmbim1, Tmbim4, Tmcc1, Tmed2, Tmem101, Tmem106b, Tmem107, Tmem108,
Tmem121b, Tmem123, Tmem126b, Tmem131, Tmem140, Tmem143, Tmem147, Tmem161a, Tmem167, Tmem168, Tmem170, Tmem170b, Tmem175, Tmem179b, Tmem183a, Tmem191, Tmem198, Tmem198b, Tmem203, Tmem216, Tmem219, Tmem223, Tmem229b, Tmem231, Tmem237,
Tmem242, Tmem256, Tmem260, Tmem267, Tmem270, Tmem39a, Tmem42, Tmem60, Tmem62, Tmem64, Tmem65, Tmem67, Tmem87b, Tmem89, Tmem9b, Tmod2, Tmsb10, Tmsb4x, Tmt1a, Tmtc2, Tmtc4, Tmub1, Tmub2, Tnfaip2, Tnfaip3,
Tnfaip8, Tnfrsf11a, Tnfrsf18, Tnfsf10, Tnfsf18, Tnni1, Tnpo3, Tnrc6c, Tns1, Tns3, Tob1, Toe1, Tomm34, Tomm40l, Tomm6, Top1, Top2a, Top3b, Top6bl, Tor1b, Tor3a, Tpbg, Tpcn2, Tpmt, Tpp1,
Tppp3, Tpra1, Tpt1, Tra2b, Trabd, Traf4, Traf5, Trafd1, Tram2, Trap1, Trappc11, Trappc8, Trex1, Triap1, Trib1, Trim13, Trim26, Trim27, Trim34a, Trim35, Trim41, Trim44, Trim47, Trim56, Trio,
Trip11, Trip4, Trir, Trmt112, Trmt2a, Trmt44, Trmt5, Trmt6, Trmt61a, Trmu, Trnau1ap, Trnt1, Troap, Trp53bp1, Trp53rkb, Trpm7, Trpm8, Trps1, Trrap, Trub1, Tsc1, Tsc22d1, Tsc22d4, Tsku, Tspan14,
Tspan4, Tspyl2, Tst, Ttc19, Ttc23, Ttc3, Ttc39a, Ttc39b, Ttc39d, Ttc4, Ttc8, Tti1, Ttll11, Ttll13, Ttll5, Ttll7, Ttll9, Ttpal, Ttyh3, Tuba1a, Tuba1b, Tuba4a, Tubb2a, Tubg1, Tubgcp6,
Tufm, Tusc2, Tusc3, Tut1, Tut4, Tut7, Tvp23b, Twf1, Twf2, Txlng, Txndc11, Txndc12, Txndc9, Txnip, Txnl4a, Txnl4b, Txnrd3, Tyro3, Tyw2, Uba1, Uba6, Uba7, Ubc, Ube2a, Ube2b,
Ube2c, Ube2d2a, Ube2d3, Ube2e1, Ube2e2, Ube2k, Ube2m, Ube2q1, Ube2q2, Ube3b, Ube4b, Ubl3, Ubl7, Ubox5, Ubp1, Ubr2, Ubr4, Ubr7, Ubxn1, Ubxn4, Ubxn7, Uchl1, Uchl3, Uchl5, Ucp2,
Ufd1, Ufl1, Ugcg, Uggt1, Uggt2, Uhmk1, Ulk1, Ulk2, Ulk4, Unc50, Upf1, Upf3a, Upp1, Uqcr10, Uqcr11, Uqcrc1, Uqcrh, Urb2, Urm1, Uros, Usb1, Usf1, Usp10, Usp16, Usp18,
Usp19, Usp2, Usp20, Usp22, Usp28, Usp32, Usp34, Usp35, Usp36, Usp37, Usp38, Usp39, Usp40, Usp42, Usp5, Usp6nl, Usp8, Uspl1, Ust, Utp14b, Utp15, Utp18, Utp25, Uvssa, Uxs1,
Vamp2, Vamp3, Vamp4, Vapa, Vars1, Vasp, Vcf2, Vcl, Vdac3, Vgll4, Vhl, Vma12, Vma22, Vmp1, Vopp1, Vpreb1a, Vps11, Vps13a, Vps13b, Vps25, Vps29, Vps35l, Vps37a, Vps37c, Vps51,
Vps54, Vsig10, Vstm2b, Vwa3b, Wars1, Wasf1, Wasf2, Washc1, Washc2, Wasl, Wbp11, Wbp1l, Wbp4, Wdfy1, Wdfy2, Wdpcp, Wdr18, Wdr25, Wdr38, Wdr45b, Wdr53, Wdr54, Wdr90, Wee1, Whrn,
Wipf2, Wiz, Wnt3, Wnt7a, Wnt9b, Wrn, Wsb1, Wwp2, Xab2, Xaf1, Xkr6, Xkr8, Xpnpep1, Xpo4, Xpot, Xrcc1, Xrcc4, Xrcc5, Xylt1, Yars1, Yif1b, Yipf2, Yipf5, Yju2, Yme1l1,
Yod1, Ypel1, Ypel3, Ypel5, Yrdc, Ythdc1, Ythdf2, Ywhab, Ywhag, Ywhah, Ywhaz, Zbtb14, Zbtb22, Zbtb37, Zbtb38, Zbtb40, Zbtb43, Zbtb9, Zc3h12a, Zc3h13, Zc3h15, Zc3h18, Zc3h3, Zc3h7a, Zc3hav1,
Zcchc2, Zcchc7, Zcrb1, Zcwpw1, Zdhhc17, Zdhhc2, Zeb1, Zeb2, Zer1, Zfand2a, Zfand3, Zfand5, Zfas1, Zfat, Zfc3h1, Zfp1008, Zfp105, Zfp106, Zfp113, Zfp119a, Zfp12, Zfp120, Zfp13, Zfp157, Zfp219,
Zfp24, Zfp248, Zfp275, Zfp280d, Zfp292, Zfp319, Zfp326, Zfp329, Zfp367, Zfp369, Zfp36l1, Zfp382, Zfp408, Zfp410, Zfp451, Zfp454, Zfp458, Zfp46, Zfp462, Zfp493, Zfp507, Zfp518a, Zfp518b, Zfp532, Zfp566,
Zfp568, Zfp58, Zfp619, Zfp637, Zfp638, Zfp646, Zfp65, Zfp655, Zfp668, Zfp68, Zfp687, Zfp688, Zfp697, Zfp704, Zfp707, Zfp715, Zfp747, Zfp747l1, Zfp771, Zfp787, Zfp800, Zfp809, Zfp82, Zfp846, Zfp866,
Zfp90, Zfp94, Zfp941, Zfp946, Zfp949, Zfp960, Zfpl1, Zfpm2, Zfr, Zfyve1, Zfyve26, Zgrf1, Zhx1, Zhx2, Zhx3, Zim1, Zkscan5, Zkscan8, Zmat5, Zmpste24, Zmynd15, Zmynd19, Znfx1, Zng1, Znhit1,
Znrf1, Znrf2, Zpbp2, Zscan20, Zscan21, Zscan22, Zscan26, Zswim2, Zswim4, Zswim5, Zswim8, Zup1, Zxdc, Zyx, Zzz3
